Organism: Schizosaccharomyces pombe
Source: Gene Ontology annotations
Aspect: biological process
Evidence codes: IBA biological aspect of ancestor; IC inferred by curator; IEA electronic annotation; IGI genetic interaction

Genes annotated directly (2):
- anc1 (ATP:ADP antiporter Anc1): involved in, IGI with UniProtKB:P04710 PMID:8675018; IEA; IBA
- SPOM_SPBC12D12.05C (calcium-binding subfamily carrier protein): involved in, IC

GO term: mitochondrial ATP transmembrane transport
The process in which ATP is transported across a mitochondrial membrane, into or out of the mitochondrion.
Identifier: GO:1990544
Parent terms: is a ATP transport; is a purine-containing compound transmembrane transport; is a nucleotide transmembrane transport
